Organism: Homo sapiens
Source: Harmonizome dataset DepMap CRISPR Gene Dependency
Set type: cell line
Association: gene-cell line associations by sensitivity of cell line to gene knockdown
Measurement: relative cell proliferation

Genes (275):
PSKH1, WDCP, CCNE2, MINAR1, FMNL2, PLAA, CIB1, ZRANB3, TCERG1L, GP2, LRRK1, SUB1, TRMU, ZDHHC5, SLC39A5, GCNT4, OR5V1, COLGALT2, FSIP2, TM9SF3, KIR3DL2, ZNF134, ANGPTL2, RBM27, ITLN1,
RNF25, KPNA4, ATAD3C, CIDEA, SPINK5, IFTAP, ISM2, ZNF667, SLC39A2, UVRAG, LAIR1, SEPTIN3, ETFRF1, TESPA1, ATXN1L, ANK1, DYNLT5, HSD17B13, EFR3B, ZNF304, TAGAP, CCL23, WFDC5, CXCL14, ADH6,
MFF, ACER1, MEGF11, MRTFA, OSGEPL1, RND1, LEMD1, MYO1D, NFE2L1, GRAMD2A, FBXL22, GRIK2, NUDT6, GIMAP4, APOL5, GPX5, C1QC, PRKAR1A, AP1G1, SPACA1, FAAP24, KRT81, ZKSCAN3, DENND4A, CELSR1,
SGO2, ZC3H10, NSFL1C, TMEM80, ACOT12, ZNF471, GNAI3, DNAH7, PLSCR5, MON2, IMPA1, VIP, PSEN2, CMYA5, NKTR, ZBTB8A, MS4A5, NUDT13, ONECUT3, RRAD, ORC2, CYB5R1, RC3H2, FAM171A2, MGAM,
TBR1, JMJD4, CORO2A, SNX20, SIX6, MTTP, MLN, SLMAP, OR52J3, MAP2K7, GP6, IBSP, CPA5, AAAS, ZKSCAN2, TUBB6, SIRAL2, EMP1, GPANK1, UBB, HOXC12, FAM219B, MUCL1, OR8B8, DUSP1,
PAFAH2, TGM6, IFNA7, AJM1, LILRA2, TNFRSF1A, SLC4A8, TAF4, DAXX, HILPDA, CENPX, ATMIN, LGALS9C, ATF6, HDGFL2, BPHL, ENAH, GPX3, ACSM5, RIMS4, SLC35D4, CBLB, SYT14, KRTAP11-1, USP17L10,
TAF1L, VWF, ZNRF1, TSPYL5, C19orf73, CYTH4, KLHL36, HIPK4, TNNT1, FOXR2, VAMP2, MUC17, TRIO, DCAF17, ADAM28, PFN4, UBE2L6, TAS2R4, LPAR1, TNFRSF8, CISD3, DIPK2B, LEMD2, LMNA, NCF4,
COL4A6, HS2ST1, SH2D4A, ZNF341, NOMO1, SEPHS1, FBXO3, SYT1, FANCM, GALP, ALX3, BECN1, GAP43, SHISA6, ACE2, QTMAN, LIMS2, EIF4ENIF1, SEC62, GHRL, ANG, APOBEC3D, SIAH3, ZBTB14, PELI3,
APLN, TMEM221, TTN, CPEB3, NAT1, CHRM3, GDF5, TTBK2, TNFRSF11A, FBXO41, PTPRJ, CCDC42, BCAR1, TBX19, YBX2, CRAMP1, DDI2, RTL8C, ADPRM, ETAA1, OR4K14, CGREF1, CTTNBP2NL, ZNF177, KRT82,
GUCY1B1, CLEC14A, CACNA2D3, TRAPPC13, EPHX1, EPSTI1, ANAPC13, CYP2J2, CPXM2, LINS1, SLC16A8, TLCD4, PCP2, APOL3, RDX, CCNE1, KRTAP1-5, TMEM207, MYO1H, PPP1R15A, PCDH11X, DNAJC5B, QSOX2, IL20RA, NR4A2,
ZNF660, C4orf17, BRCA1, ATRX, H4C5, GNGT1, RNF144A, NUP35, OR6Y1, TAS2R42, ADGRF4, PAK2, EVI5, TNFSF11, TMEM117, ANKRD44, OR4K15, NLRP12, H2AP, MAPK8, RING1, TIFA, KLK3, LENG1, GIMAP5

Gene list: CAL78
Dedifferentiated Chondrosarcoma cell line (Cancer Dependency Map)
Link: https://depmap.org/portal/cell_line/ACH-000516
